Relations of Homo sapiens BAIAP2L2 in MSigDB transcription factor motif sets, through Pathway Commons

BAIAP2L2 has its expression controlled by ESR1; ESRRA; HNF1A; PAX4; POU1F1; VSX1.